Organism: Dictyostelium discoideum
Source: Gene Ontology annotations
Aspect: molecular function
Evidence codes: IBA biological aspect of ancestor; IEA electronic annotation; ISS sequence or structural similarity

Genes annotated directly (1):
- amd1: enables, IEA; ISS; IBA

GO term: adenosylmethionine decarboxylase activity
Catalysis of the reaction: S-adenosyl-L-methionine + H+ = S-adenosylmethioninamine + CO2.
Identifier: GO:0004014
Synonyms: adenosyl methionine decarboxylase activity
Parent terms: is a carboxy-lyase activity
